# autosomal recessive nonsyndromic deafness 100

Organism: Xenopus laevis
Source: Alliance of Genome Resources disease annotations
Evidence codes: IEA electronic annotation

An autosomal recessive nonsyndromic deafness characterized by prelingual onset of profound sensorineural deafness without vestibular involvement that has material basis in homozygous or compound heterozygous mutation in the PPIP5K2 gene on chromosome 5q21.1.

Associated genes (1):
- ppip5k2.L (diphosphoinositol pentakisphosphate kinase 2 L homeolog): implicated via orthology, IEA based on PPIP5K2 (Hsa)

Identifier: DOID:0111638
Synonyms: autosomal recessive deafness 100; DFNB100; HEARING LOSS, AUTOSOMAL RECESSIVE 100; PPIP5K2-RELATED CONDITION
Parent terms: is a autosomal recessive nonsyndromic deafness
